GO term: metal ion transport
Species: Escherichia coli K-12
Database: Gene Ontology annotations
Description: The directed movement of metal ions, any metal ion with an electric charge, into, out of or within a cell, or between cells, by means of some agent such as a transporter or pore.
Identifier: GO:0030001
Parent terms: is a monoatomic cation transport
Child terms with annotated genes: transition metal ion transport (75); potassium ion transport (25); sodium ion transport (22); calcium ion transport (4); lithium ion transport (3); lead ion transport (1); magnesium ion transport (3)
Aspect: biological process
Evidence codes: IBA biological aspect of ancestor; IEA electronic annotation; IMP mutant phenotype

Genes annotated directly (2):
- mntH (Mn(2(+)):H(+) symporter): acts upstream of or within, IMP PMID:10712688; IMP PMID:14607838 | involved in, IEA
- zntA (Zn(2(+))/Cd(2(+))/Pb(2(+)) exporting P-type ATPase): involved in, IBA; IEA

Genes annotated directly: involved in, IEA (6):
corA, trkG, trkH, zntB, znuA, zupT

Further genes annotated to more specific terms (112):
acrB, afuC, bcr, bfr, ccmA, ccmB, ccmC, ccmD, ccmE, ccmF, chaA, cirA, copA, CopA(Z), cusA, cusB, cusC, cusF, cvrA, cydC, cydD, dppA, dppB, dppC, dppD,
dppF, efeB, entS, exbB, fecA, fecB, fecC, fecD, fecE, feoB, feoC, fepA, fepB, fepC, fepD, fepE, fepG, fes, fhuA, fhuB, fhuC, fhuD, fhuE, fhuF, fieF,
fiu, ftnA, kch, kdpA, kdpB, kdpC, kdpF, kefB, kefC, kefF, kefG, kup, mdfA, mdtK, mdtM, melB, mgtA, mntP, mppA, nfeF, nhaA, nhaB, nikA, nikB, nikC,
nikD, nikE, nrfE, panF, pitA, pqqU, putP, rcnA, sapD, tolC, tonB, trkA, uidB, yaaJ, yagG, ybaL, ybhF, ybhL, ybhR, ybhS, ybjL, yccA, yddB, ydfJ, yebZ,
yfbS, yicJ, yidE, yihO, yihP, yjbB, yjcE, yobA, yrbG, zitB, znuB, znuC
